# regulation of ERAD pathway

Organism: Homo sapiens
Source: Harmonizome dataset GO Biological Process Annotations 2025
Set type: biological process
Association: gene-biological process associations from curated gene annotations
Measurement: association by literature curation

Genes (24):
- AQP11 (aquaporin 11)
- ATXN3 (ataxin 3)
- ATXN3L (ataxin 3 like)
- BAG6 (BAG cochaperone 6)
- BCAP31 (B cell receptor associated protein 31)
- CAV1 (caveolin 1)
- HERPUD1 (homocysteine inducible ER protein with ubiquitin like domain 1)
- NFE2L2 (NFE2 like bZIP transcription factor 2)
- RNF185 (ring finger protein 185)
- RNFT1 (ring finger protein, transmembrane 1)
- SGTA (small glutamine rich tetratricopeptide repeat co-chaperone alpha)
- STUB1 (STIP1 homology and U-box containing protein 1)
- SVIP (small VCP interacting protein)
- TMEM259 (transmembrane protein 259)
- TMX1 (thioredoxin related transmembrane protein 1)
- UBQLN1 (ubiquilin 1)
- UBQLN2 (ubiquilin 2)
- UBXN1 (UBX domain protein 1)
- UBXN2A (UBX domain protein 2A)
- USP13 (ubiquitin specific peptidase 13)
- USP14 (ubiquitin specific peptidase 14)
- USP19 (ubiquitin specific peptidase 19)
- USP25 (ubiquitin specific peptidase 25)
- XBP1 (X-box binding protein 1)

Link: http://amigo.geneontology.org/amigo/term/GO:1904292
